# GO0015939 pantothenate metabolic process

Organism: Homo sapiens
Source: miEAA, miRWalk GO mature

microRNAs (39):
hsa-miR-10a-5p, hsa-miR-10b-5p, hsa-miR-124-3p, hsa-miR-1268a, hsa-miR-1303, hsa-miR-130b-5p, hsa-miR-132-3p, hsa-miR-15a-5p, hsa-miR-17-5p, hsa-miR-186-5p, hsa-miR-192-5p, hsa-miR-193b-3p, hsa-miR-197-3p, hsa-miR-2110, hsa-miR-215-5p, hsa-miR-222-3p, hsa-miR-23b-3p, hsa-miR-24-3p, hsa-miR-26a-5p, hsa-miR-26b-5p, hsa-miR-27b-3p, hsa-miR-32-5p, hsa-miR-324-3p, hsa-miR-326, hsa-miR-331-3p,
hsa-miR-335-5p, hsa-miR-375-3p, hsa-miR-423-3p, hsa-miR-484, hsa-miR-497-5p, hsa-miR-615-3p, hsa-miR-744-5p, hsa-miR-760, hsa-miR-877-3p, hsa-miR-92a-3p, hsa-miR-92b-3p, hsa-miR-93-5p, hsa-miR-942-5p, hsa-miR-98-5p
